Organism: Rattus norvegicus
Source: Alliance of Genome Resources disease annotations
Evidence codes: IEA electronic annotation

Associated genes (1):
- Traf7 (TNF receptor associated factor 7): implicated via orthology, IEA based on TRAF7 (Hsa)

Disease: adenomatoid tumor
A small, circumscribed, benign tumor of the genital tract, composed of small glandlike spaces lined by flattened or cuboidal mesothelium-like cells. (From Dorland, 27th ed)
Identifier: DOID:746
Synonyms: adenomatoid tumors; adenomatoid tumour; benign localised epithelial mesothelioma; benign localized epithelial mesothelioma
Parent terms: is a benign mesothelioma; is a adenoma
